Organism: Homo sapiens
Source: miEAA, NPInter mature

microRNAs (10):
hsa-miR-892c-3p, hsa-miR-1225-3p, hsa-miR-4676-3p, hsa-miR-452-3p, hsa-miR-183-3p, hsa-miR-346, hsa-miR-652-3p, hsa-miR-214-5p, hsa-miR-370-3p, hsa-miR-138-2-3p

microRNA set: TMEM63A
